# negative regulation of eosinophil extravasation

Organism: Homo sapiens
Source: Gene Ontology annotations
Aspect: biological process
Evidence codes: IDA direct assay

Any process that stops, prevents or reduces the frequency, rate or extent of eosinophil extravasation.

Genes annotated directly (1):
- PTGER4 (prostaglandin E receptor 4): involved in, IDA PMID:21681739

Identifier: GO:2000420
Parent terms: is a negative regulation of cellular extravasation; is a negative regulation of eosinophil migration; is a regulation of eosinophil extravasation
Regulates: negatively regulates eosinophil extravasation
